fetal process involved in parturition
Gallus gallus, Gene Ontology annotations

A reproductive process occurring in the fetus that results in birth.

Identifier: GO:0060138
Parent terms: is a multicellular organismal reproductive process; part of parturition; part of embryo development ending in birth or egg hatching
Aspect: biological process
Evidence codes: IEA electronic annotation

Genes annotated directly (1):
- OXTR (oxytocin receptor): involved in, IEA
